Compound: PD083242
Species: Homo sapiens
Database: Probes & Drugs

Targets (5):
- ABL1 (ABL proto-oncogene 1, non-receptor tyrosine kinase): biochemical pActivity 7.66
- MAPK14 (mitogen-activated protein kinase 14): biochemical pActivity 6.12
- PDGFRA (platelet derived growth factor receptor alpha): biochemical pActivity 6.61
- PDGFRB (platelet derived growth factor receptor beta): biochemical pActivity 6.61
- SRC (SRC proto-oncogene, non-receptor tyrosine kinase): biochemical pActivity 6.63
